Organism: Homo sapiens
Source: Harmonizome dataset CCLE Cell Line Gene CNV Profiles
Set type: cell line
Association: gene-cell line associations by copy number variation of gene across cell lines
Measurement: copy number variation by microarray

High copy number (610):
C7, CCNYL1, FZD5, MIR4775, PLEKHM3, IDH1-AS1, IDH1, PIKFYVE, CRYGB, CRYGC, CRYGD, CRYGA, LOC100507443, PP12613, SMIM43, ANXA5, CCNA2, EXOSC9, BBS7, BLTP1, TRPC3, KLF7, DYTN, MIR2355, CPO,
FASTKD2, MDH1B, MIR3130-2, MIR3130-1, LOC200726, CREB1, METTL21A, CEACAM21, CEACAM4, NRP2, INO80D, CMKLR2, SNORA41, NDUFS1, EEF1B2, SNORD51, MAD2L1, LOC645513, LINC01061, PDE5A, ZNF479, KLHL7, FOXD4L5, ARLN, USP53,
FABP2, CCDC150, LOC100130452, PACRGL, ORC2, NIF3L1, PPIL3, CLK1, CASP8, FLACC1, ZDBF2, ADAM23, CTNND2, CYP20A1, ICOS, ABI2, RAPH1, CTLA4, CD28, ANKAR, OSGEPL1, ORMDL1, ASNSD1, PMS1, SLC40A1,
WDR75, CARF, WDR12, TCF7, GCSHP3, C2orf66, GTF3C3, PGAP1, HSPD1, MOB4, HSPE1, HSPE1-MOB4, SF3B1, COQ10B, KCTD18, AOX1, LOC100507140, BZW1, AOX2P, SGO2, FOXD4L3, ZNG1E, EAPP, CFL2, SPTSSA,
SRP54, STK17B, MIR4307, NOVA1, SLC39A10, SPATS2L, COL3A1, DNAH7, MIR3606, MIR1245A, MIR1245B, RNA5SP411, LINC02167, UBE2MP1, AFG2A, FAM177A1, CASP10, FZD7, SUMO1, CFLAR-AS1, NBEAL1, CFLAR, HYCC2, NDUFB3, NDST3,
AKAP19, MSTN, PPP2R3C, PRORP, FAM117B, SATB2-AS1, MAIP1, TYW5, C2orf69, FTCDNL1, MIR3129, STRADB, TRAK2, TMEM237, ALS2, ANKRD44, MPP4, IGBP1P1, SNX6, TFAP2B, TFAP2D, SERTAD1, HIPK4, PRX, PLD3,
CDK15, DIRC1, SNORD11B, SNORD70, SNORD11, NOP58, CEP135, MIR561, INPP1, BRMS1L, LOC146481, INSM2, NFKBIA, RALGAPA1, PSMA6, LOC100130700, HIBCH, GLS, NABP1, STAT4, CAVIN2, PCGEM1, TMEFF2, SATB2, MARS2,
RFTN2, COL5A2, PLCL1, CATSPERT, BAZ1A, PHIP, HMGN3, ELOVL5, MIR5685, FBXO9, CILK1, GSTA4, C19orf47, MIR641, AKT2, CCNP, TTC9B, NKX2-1, NKX2-8, PAX9, HECW2, FBL, LEUTX, DYRK1B, GCM1,
ZNF780B, ZNF780A, CRACD, MFSD6, NEMP2, MIR4465, LOC283914, STAT1, PSMC4, ZNF546, MIR3668, ACTR3C, TFPI, PTCSC3, MBIP, SFTA3, LOC100631378, LOC644554, WDR87, LGALS7, CAPN12, LGALS4, LGALS7B, SIPA1L3, SPINT2,
DPF1, PPP1R14A, CATSPERG, C19orf33, YIF1B, KCNK6, PSMD8, TSLIG3C, RASGRP4, GGN, SPRED3, BTBD9, MAP3K10, FCGBP, MYO1B, NAB1, GSTA3, GSTA7P, GSTA5, GSTA1, BOLL, SLC6A15, ACTN4, MAP4K1, EIF3K,
RYR1, HNRNPL, RINL, ECH1, SIRT2, LGALS13, LOC100129935, EID2, SELENOV, EID2B, PLEKHG2, RPS16, DLL3, TIMM50, SUPT5H, LGALS16, CLC, LGALS17A, LGALS14, GULP1, SLIT2, LINC01618, RASL11B, LINC00558, PPDPFL,
CNPY2, CALCRL, C2orf80, VPS36, CKAP2, THSD1, PAQR8, EFHC1, LOC730101, TRAM2, TMEM14A, CCER2, NFKBIB, SUGT1, TPTE2P3, CNMD, OLFM4, MIR759, PCDH8, MRPS30, UTP14C, ALG11, ZNF507, LOC400684, TDRD12,
RGS9BP, NUDT19, ANKRD27, SLC7A9, PDCD5, AKAP6, IFNL3, ACP7, NCCRP1, SYCN, FBXO27, IFNL2, PAK4, SARS2, MRPS12, FBXO17, SAMD4B, IFNL1, GMFG, LRFN1, PAF1, MED29, ZFP36, MIR4530, PPP1R2,
SGCB, LRRC66, DANCR, SNORA26, MIR4449, ERVMER34-1, LINC03103, FTHL17, IL23A, CS, PAN2, COQ10A, APOF, STAT2, TIMELESS, MIP, SPRYD4, GLS2, MRPS31P5, RBMS2, ABCA11P, IL17A, MIR133B, MIR206, IL17F,
MCM3, HNRNPA1L2, ATP7B, FOXG1, SNORD59B, BAZ2A, ATP5F1B, SNORD59A, LINC01551, MOCS1, DAAM2, DPY19L3, NPAS3, EXOC1, ZSWIM2, SPATA18, DCUN1D4, USP46, ICA1L, SNAI2, NEK3, NEK5, ANKRD52, RMND5A, RNF103-CHMP3,
UQCRFS1, NACA, PTGES3, HSD17B6, SLC25A21, ZNF804A, COCH, LOC100506071, LOC644145, G2E3, SCFD1, FSIP2, SP9, CIRSR, LINC01305, SCRN3, SP3, FAM171B, TBC1D22B, CCDC167, CMTR1, PIM1, PRIM1, ZNF536, MDGA1,
MIR4462, SCFD2, ZC3H15, MIR624, AP4S1, STRN3, HECTD1, PDCL2, NMU, HCN1, ANO5, CHRNA7, OLA1, GPR33, DTD2, TSHZ3, PKHD1, RNF8, KHDRBS2, POP4, ITGAV, SRD5A3-AS1, TMEM165, CLOCK, PRKD1,
HEATR5A, TMEM217, LOC100505835, LINC00906, EGLN3, VSTM2B, KDR, SRD5A3, SRP72, ARL9, PAICS, AASDH, PPAT, FIP1L1, BEND6, BAG2, RAB23, ITPR2, SSPN, LOC284395, C19orf12, ARHGAP5-AS1, LOC728613, COL21A1, RNU6-35P,
SPMAP2L, LNX1-AS1, DST, REST, BMP5, PLEKHF1, ARHGAP5, GUSBP4, HMGCLL1, NUBPL, SDHAP3, LNX1-AS2, LNX1, KIAA1586, ZNF451, GLO1, WIPF1, KIT, KCNK5, GLP1R, SAYSD1, KCNK17, KCNK16, SPINK2, LPCAT1,
BMPR2, POLR2B, IGFBP7, NOA1, PRIM2, SLC6A3, GSX2, LOC100131047, IGFBP7-AS1, DNAH8, ZFAND3, URI1, NELL1, CCNE1, SORCS3, HCRTR2, RPL21P44, GFRAL, CHIC2, PTCHD4, SLC17A6, METTL8, DCAF17, PPP1R1C, ITPRID2,
PDGFRA, SORCS1, PDE1A, CYBRD1, KIF6, CRISP2, CRISP3, PGK2, RHAG, SACK1B, PARD3B, SLC25A12, DYNC1I2, TMPRSS15, HOPX, ZNF808, ZNF573, C6orf141, C12orf71, LINC03147, C21orf91, GLYATL3, ZNF578, RPS16P5, ZNF781,
ZNF607, CRISP1, DEFB113, DEFB133, DEFB114, C21orf91-OT1, CCL28, HMGCS1, TDRG1, LINC00951, TINAG, SELENOP, MIRLET7C, MIR99A, CHODL, DEFB110, DEFB112, MED21, CCDC152, LOC648987, LOC153684, ANXA2R, LOC100132356, NIM1K, ZBTB35,
GHR, TMEM267, C5orf34, PAIP1, APOBEC2, OARD1, TSPO2, TREML1, UNC5CL, NFYA, ADCY10P1, LRFN2, LINC01549, MIR3960, MIR2861, CDK9, MLIP-IT1, ENG, FPGS, PTRH1, CFAP157, SH2D3C, TTC16, TOR2A, TM7SF3,
MIR125B2, BMAL2, TREM2, MIR3911, CXADR, BTG3, FGFR1OP2, INTS13, KLHL31, NNT, STK38L, TREML3P, TREML2, STXBP1, MIR4641, FOXP4, FGF10, LRRC1, USP14, THOC1, NCR2, TREML4, TREML5P, TREM1, GCLC,
ADCYAP1, SMCO2, MMUT, MIR99AHG, MDFI, PGC, TFEB, ROCK1P1, UBR2, COLEC12

Low copy number (398):
ELOVL6, FAM13A, ADAMTS7, KIF14, ANKRD20A4P, SPATA31A6, LOC440896, NAA35, WDR88, TTN, ACADSB, SLC24A3, GOLM1, PSTPIP1, LILRB3, PGM5P2, LOC646938, OSBPL6, KLK15, BNIP3L, LILRA6, IL1RAP, TRPC6, SIRPB1, ZNG1F,
FOXD4L6, CEP89, WNK1, ZNF34, ZNF251, PPP1R16A, SLC33A2, LRRC14, C8orf82, LRRC24, RECQL4, GPT, FOXH1, KIFC2, ZNF517, RPL8, ZNF16, TONSL, SGMS1, C8orf33, TLCD4-RWDD3, PTTG1IP, GSTTP2, TMED10P1, ZNF252P,
ZNF252P-AS1, RNPEPL1, PP14571, MIR149, STK25, BOK, PDCD1, RTP5, SEPTIN2, BTNL8, HDLBP, THAP4, ATG4B, ARHGAP39, ZNF7, BTNL3, EDA, ZFTRAF1, ZNF250, MAB21L4, AGXT, LOC200772, CAPN10, DUSP28, ANO7,
OR6B2, PRR21, OR6B3, NEU4, D2HGDH, GAL3ST2, GPR35, COMMD5, RNASET2, GPC1, PPP1R7, MIR4786, COPS9, NDUFA10, DTYMK, ING5, MIR3939, GPR31, NKAIN3, MTERF4, CADM2, GATB, AQP12B, AQP12A, OTOS,
FARP2, PRKN, KIF1A, LOC728323, AFDN-DT, AFDN, CEP43, LOC439994, NBEA, CDC42BPA, LOC339166, TCP10L3, HGC6.3, LINC00602, CAHM, FLJ36777, GRPEL1, LOC100129931, TADA2B, CFAP184, MIR4454, LOC93622, MRFAP1L1, BLOC1S4, S100P,
MRFAP1, KIAA0232, ANKMY1, SNAR-I, GMNC, TCP10L2, ERBB4, LOC391322, GSTT1, TBXT, MIR378D1, JAKMIP1, KIF25, PRR18, SFT2D1, LOC100289495, MPC1, MIR1913, WFS1, DKFZp451B082, MAN2B2, MIR4798, HMX1, LOC650293, TMEM132C,
SLC75A1, SH3BP2, HTRA3, TRMT44, TTLL2, FGF12, TBC1D14, PASK, PACRG-AS1, LOC285484, CCR6, GNB4, MFN1, ZNF639, KCNMB3, RPS6KA2-IT1, OR4N4, LOC100133461, MIR4274, NOP14-AS1, NOP14, ACOX3, FRMD1, FLJ46066, MCCC1,
B3GNT5, LAMP3, SNHG33, ATP11B, HGFAC, LINC01014, LRPAP1, CRMP1, MAGEF1, ZMAT3, HTT-AS, HTR3D, ABCC5-AS1, ABCF3, DVL3, EIF2B5, HTR3E, USP13, C6orf118, MRPL47, NDUFB5, LINC00473, LINC00955, ADRA2C, GRK4,
RGS12, ADD1, FAM27C, TNIP2, DOK7, CAMK2N2, EIF4G1, PSMD2, SNORD66, CHRD, THPO, POLR2H, CLCN2, FAM131A, EPHB3, KCNMB2, HRG, VWA5B2, MIR1224, ALG3, ABCC5, PARL, HTR3C, MAP6D1, ACTL6A,
EHHADH-AS1, C3orf70, GPR78, TMEM128, LYAR, OTOP1, ZBTB49, KCNG2, TTC14, AFAP1-AS1, CRYGS, AHSG, TBCCD1, FETUB, LOC253573, FAM193A, DCUN1D1, TBP, MSX1, PDCD2, PSMB1, LINC01587, AP2M1, KLHL24, LOC154449,
MIR4644, DLL1, FAM120B, ADIPOQ, ADIPOQ-AS1, EHHADH, LOC729737, RNF4, CPZ, SOX2, SNORA4, MIR1248, SNORD2, SNORA81, SNORA63, RFC4, EIF4A2, UNC93A, CCDC39, NMRAL2P, MCF2L2, PHF10, DYNLT2, C6orf120, MIR4789,
CYTL1, ERMARD, IGF2BP2-AS1, CHAT, ECE2, MSANTD1, FAM86EP, CFAP99, FAM27B, NSG1, STX18, AFAP1, TRA2B, DNAJB11, LINC00242, SENP2, LINC00578, PTGER4P2-CDK2AP2P2, HTT, VPS8, SNED1, RPL39L, RTP4, PDE10A, LINC01558,
THBS2, PSAPL1, AQP7P1, SH3TC1, RIMBP2, LOC100131635, RTP2, SST, DNAJC19, IGF2BP2, RTP1, MASP1, TM2D3, TMEM207, TARS3, TPRG1-AS2, MIR944, KNG1, TMEM41A, BOK-AS1, PEX5L, BCL6, FXR1, LINC00574, SPATA31C1,
KALRN, EVC, YEATS2, CLDN16, CLDN1, FLJ42393, LPP-AS2, OR4F15, PSD2, OR4F6, SPIN2A, ETV5, ALDH1A3, LINS1, ASB7, OR4F13P, OR4M2, QKI, SOX2-OT, UBQLN2, DGKG, STX18-AS1, SEPTIN14P20, LOC100507472, SAXO2,
KLHL6, P3H2, USP51, MAGEH1, FOXR2, MIR4536-1, ADAMTS7P1, GOLGA6L10, SPATA41, WDR27, CPEB1, SPIN2B, CRTC3, KLF8, SELENOS, SNRPA1, MEX3B, LOC642236, CERS3, LYSMD4, DNM1P46, RRAGB, UQCRBP1, SPIN3, EVC2,
HDDC3, MAN2A2, FES, FURIN, PRC1-AS1, PRC1, WDR93, MESP1, PEX11A, PLIN1, TTC23, MIR549A, ALAS2, VCF2, PAGE2, PAGE5, GABARAPL3, PAGE3, STARD5, TMC3, CFAP161, EFL1, TPRG1

Gene set: NCIH661
